Cottocomephorus inermis: curated Gene Ontology annotations
Source: UniProt-GOA
Evidence codes: ISS sequence or structural similarity

G protein-coupled opsin signaling pathway (biological process, GO:0016056)
- rho (Rhodopsin): involved in, ISS

absorption of visible light (biological process, GO:0016038)
- rho: involved in, ISS

transducin-mediated opsin signaling pathway (biological process, GO:0141190)
- rho: involved in, ISS

11-cis retinal binding (molecular function, GO:0005502)
- rho: enables, ISS

G protein-coupled photoreceptor activity (molecular function, GO:0008020)
- rho: enables, ISS

membrane (cellular component, GO:0016020)
- rho: located in, ISS

photoreceptor disc membrane (cellular component, GO:0097381)
- rho: located in, ISS

plasma membrane (cellular component, GO:0005886)
- rho: located in, ISS
